Organism: Homo sapiens
Source: miEAA, NPInter precursor

microRNAs (7):
hsa-mir-206, hsa-mir-194-2, hsa-mir-137, hsa-mir-1301, hsa-mir-196a-2, hsa-mir-6838, hsa-mir-1260a

microRNA set: TMEM41A
